Organism: Danio rerio
Source: ZFIN single-gene phenotypes, by affected structure or process
Aspect: biological process

Genes whose perturbation gives this phenotype (2):
- noto (notochord homeobox): (disrupted) noto<n1/n1> (AB) ZDB-PUB-961014-389
- prmt8b (protein arginine methyltransferase 8b): (disrupted) WT + MO2-prmt8b ZDB-PUB-130416-8

Phenotype: axial mesoderm structural organization
The process that contributes to the act of creating the structural organization of the axial mesoderm. This process pertains to the physical shaping of a rudimentary structure.
Identifier: GO:0048331
Synonyms: axial mesoderm structural organisation
Parent terms: is a mesoderm structural organization; part of axial mesoderm morphogenesis
